# PC(15:0/22:1(13Z))

Organism: Homo sapiens
Source: Harmonizome dataset HMDB Metabolites of Enzymes
Set type: metabolite
Association: protein-metabolite associations by manual literature curation
Measurement: association by literature curation

Genes (77):
PLA2G5, PITPNM2, ATP8B2, LRAT, PLA2G4B, SGMS1, PLA2G6, CHPT1, PLSCR1, SGMS2, PLA2G10, ABCB4, ATP8B4, PLA2G3, PLA2G12A, PLD2, PLTP, ARFGAP1, PLSCR2, PLA2G12B, MOGAT2, ATP11A, APOA5, PLD1, PLA2G1B,
LYPLA2, PITPNB, PLSCR5, PLA2G2C, PLCD3, ATP8A1, ATP8A2, PLSCR4, PITPNA, LCAT, LYPLA1, PLA2G4A, PLD3, PCTP, PTDSS1, PITPNM3, ATP10B, CHKA, PLA2G4F, PEBP4, ATP9A, PEBP1, LPCAT3, PLA2G15, ATP11C,
PLSCR3, LPCAT1, PEMT, PLB1, BDH1, PCYT1A, CEPT1, PITPNM1, PLA2G2D, ATP10A, CLC, PLD4, LPCAT2, ATP8B1, PLA2G2F, PLA2G4C, PNPLA6, PLA2G2A, PLA2G2E, PCYT1B, PLD6, SCGB1A1, ATP10D, PLA2G4E, ATP11B,
PLA2G4D, ATP8B3

Link: http://www.hmdb.ca/metabolites/HMDB07952
